mmu-miR-103-2-5p
Mus musculus, DIANA-TarBase v9

Targets supported by HITS-CLIP (6):
Ccne2, Nedd4, Srrm2, Sart1, Slc30a7, Pvr
